Organism: Caenorhabditis elegans
Source: WormEnrichr library GO Molecular Function AutoRIF
Set type: genes linked to the term through PubMed papers that mention both

Genes (153):
vab-10, rbr-2, unc-5, gsnl-1, dim-1, ulp-2, sli-1, rhgf-2, emb-9, fbl-1, fem-2, gck-1, cyk-1, rga-2, mab-5, glr-1, ina-1, kri-1, mel-11, egl-8, dyn-1, mig-6, Y17G9B.4, osg-1, smo-1,
unc-6, mlt-3, wve-1, unc-60, slt-1, act-2, rab-5, acr-16, dapk-1, ehbp-1, sax-3, gpr-1, cas-2, tcc-1, fln-2, arx-3, nab-1, pdr-1, ced-1, add-1, pkc-3, pept-1, unc-70, inft-2, arx-1,
unc-116, act-5, ani-1, sax-7, ril-1, lin-39, dop-1, lim-9, scpl-1, mrpl-36, atp-3, lig-4, exc-6, lin-2, madd-2, cpna-1, mig-2, sem-5, gon-2, rho-1, sma-1, pat-10, pak-1, mlt-2, gon-1,
rab-10, toca-1, exc-5, toca-2, unc-34, snx-3, pat-3, sid-3, nmy-2, unc-78, nekl-3, vab-2, rme-1, myo-3, pat-6, ced-10, par-6, lit-1, nekl-2, dbn-1, unc-13, ulp-1, unc-115, him-4, aqp-8,
goa-1, unc-40, srgp-1, hmr-1, unc-15, act-1, mom-4, lin-5, fln-1, sup-12, let-60, atn-1, ger-1, cdc-42, par-5, gtl-2, mig-13, nurf-1, tgn-38, dat-1, mlt-4, rpl-9, mrck-1, daf-6, wdr-46,
mig-10, bris-1, unc-96, igdb-2, rsf-1, abi-1, unc-33, let-23, lev-11, spc-1, lin-7, unc-87, erm-1, unc-73, hmp-2, max-2, arx-5, vab-1, alfa-1, lin-10, chdp-1, ebp-2, egl-30, rin-1, arx-2,
wsp-1, let-502, mcu-1

Gene list: actin binding (GO:0003779)
